microRNA set: HSPA4
Species: Homo sapiens
Database: miEAA, miRTarBase mature

microRNAs (44):
- hsa-let-7c-5p
- hsa-miR-1-3p
- hsa-miR-10a-5p
- hsa-miR-125a-3p
- hsa-miR-141-3p
- hsa-miR-148a-3p
- hsa-miR-197-3p
- hsa-miR-200a-3p
- hsa-miR-216b-3p
- hsa-miR-2355-5p
- hsa-miR-26b-5p
- hsa-miR-302b-5p
- hsa-miR-302c-5p
- hsa-miR-302d-5p
- hsa-miR-30c-5p
- hsa-miR-3185
- hsa-miR-320a-3p
- hsa-miR-329-3p
- hsa-miR-3613-3p
- hsa-miR-362-3p
- hsa-miR-3658
- hsa-miR-3928-5p
- hsa-miR-4269
- hsa-miR-4282
- hsa-miR-4286
- hsa-miR-4514
- hsa-miR-4517
- hsa-miR-4692
- hsa-miR-4710
- hsa-miR-4742-5p
- hsa-miR-493-3p
- hsa-miR-552-3p
- hsa-miR-5680
- hsa-miR-593-5p
- hsa-miR-615-3p
- hsa-miR-6715b-5p
- hsa-miR-6734-3p
- hsa-miR-6768-5p
- hsa-miR-6804-5p
- hsa-miR-6806-3p
- hsa-miR-6854-5p
- hsa-miR-7856-5p
- hsa-miR-8485
- hsa-miR-942-5p
